regulation of TOR signaling
Homo sapiens, Harmonizome dataset GO Biological Process Annotations 2025

Any process that modulates the frequency, rate or extent of TOR signaling. (Gene Ontology, GO_0032006)

Link: http://amigo.geneontology.org/amigo/term/GO:0032006
Set type: biological process
Association: gene-biological process associations from curated gene annotations
Measurement: association by literature curation

Genes (81):
AKT1S1 ARAF ARMH4 BMAL1 C9orf72 CCL5 CTNS DDIT4 DEPTOR DGKQ DYRK3 ENDOG F3 F7 FAM110A FBXO9 FLCN FNIP1 GAS6 GBA1 GNA12 GOLPH3 GPAT3 GSK3A GSK3B
HDAC3 HTR6 ITFG2 LAMTOR1 LAMTOR2 LAMTOR3 LAMTOR4 LAMTOR5 LARS1 LEP LIN28A MAPKAPK5 MINAR1 MLST8 NHLRC1 PDCD6 PIH1D1 PIK3CA PKHD1 PREX1 PREX2 PRKAA1 PRKAA2 RELN RFFL
RHEB RICTOR ROS1 RPS6KA1 RPTOR RRAGA RRAGB RRAGC RRAGD SACK1D SAMTOR SAR1A SAR1B SEC13 SESN2 SH3BP4 SIRT1 SLC38A9 SMCR8 TBC1D7 TBCK TIPE1 TMEM127 TREM2 TSC1
TSC2 TTI1 UBR1 UBR2 WDR24 XBP1
